Organism: Drosophila melanogaster
Source: Gene Ontology annotations
Aspect: biological process
Evidence codes: IBA biological aspect of ancestor; IMP mutant phenotype

Genes annotated directly (2):
- asp (abnormal spindle): involved in, IMP PMID:11870210; IBA
- spir (spire): involved in, IBA

Further genes annotated to more specific terms (3):
- CG6664 (uncharacterized protein)
- Klp10A (Kinesin-like protein at 10A)
- nod (no distributive disjunction)

GO term: establishment of meiotic spindle localization
The cell cycle process in which the directed movement of the meiotic spindle to a specific location in the cell occurs.
Identifier: GO:0051295
Synonyms: establishment of meiotic spindle localisation; meiotic spindle positioning; spindle positioning involved in meiotic cell cycle
Parent terms: is a establishment of spindle localization; is a meiotic cell cycle process
Child terms with annotated genes: establishment of meiotic spindle orientation (3)
